Set: alloimmune
Species: Homo sapiens
Database: Harmonizome dataset GeneRIF Biological Term Annotations
Set type: biological term
Association: gene-biological term associations from literature-supported statements describing functions of genes
Measurement: association by literature curation

Genes (15):
CTLA4, CD274, TNFRSF8, HLA-DRB4, ITGB2, GSTT1, ITGB3, ITGA2B, AKAP13, COL4A3, HLA-DRB3, ITGA2, F8, CD80, FOXP3
